# PMC3075605__F2

Organism: Homo sapiens
Source: Harmonizome dataset PFOCR Pathway Figure Associations 2023
Set type: pathway

NFKB signaling pathways downstream of TNFR1, TLR4 and TCR/CD28 (Pathway Figure Optical Character Recognition, )

Genes (17):
- BCL10 (BCL10 immune signaling adaptor)
- CD28 (CD28 molecule)
- CYLD (CYLD lysine 63 deubiquitinase)
- IRAK1 (interleukin 1 receptor associated kinase 1)
- IRAK4 (interleukin 1 receptor associated kinase 4)
- LCK (LCK proto-oncogene, Src family tyrosine kinase)
- MALT1 (MALT1 paracaspase)
- MYD88 (MYD88 innate immune signal transduction adaptor)
- PDK1 (pyruvate dehydrogenase kinase 1)
- TAB1 (TGF-beta activated kinase 1 (MAP3K7) binding protein 1)
- TAB2 (TGF-beta activated kinase 1 (MAP3K7) binding protein 2)
- TAB3 (TGF-beta activated kinase 1 (MAP3K7) binding protein 3)
- TLR4 (toll like receptor 4)
- TRADD (TNFRSF1A associated via death domain)
- TRAF2 (TNF receptor associated factor 2)
- TRAF6 (TNF receptor associated factor 6)
- USP21 (ubiquitin specific peptidase 21)

Study: PMC3075605
Link: https://pfocr.wikipathways.org/figures/PMC3075605__F2.html
